# Heart_CT1_cardiomyocyte

Organism: Homo sapiens
Source: Harmonizome dataset HuBMAP ASCT+B Annotations
Set type: cell type
Association: gene-cell type associations from curated genetic association studies
Measurement: association by various assays and literature curation

Genes (7):
- FHL2 (four and a half LIM domains 2)
- MYH7 (myosin heavy chain 7)
- MYL2 (myosin light chain 2)
- MYL4 (myosin light chain 4)
- MYL7 (myosin light chain 7)
- NPPA (natriuretic peptide A)
- TTN (titin)

Link: http://purl.obolibrary.org/obo/CL_0000746
